# Human betaherpesvirus 6B glycoprotein (gene: U20)

Organism: Homo sapiens
Source: Enrichr library Virus-Host PPI P-HIPSTer 2020
Set type: human proteins that interact, or are predicted to interact, with a virus or viral protein
Resource: http://phipster.org/

Genes (28):
B2M CD1A CD1B CD1C CD200R1 HLA-A HLA-DMA HLA-DMB HLA-DOA HLA-DOB HLA-DPA1 HLA-DPB1 HLA-DQA1 HLA-DQA2 HLA-DQB1 HLA-DQB2 HLA-DRA HLA-DRB1 HLA-DRB3 HLA-DRB4 HLA-DRB5 JAML TRA TRAC TRB
TRBC1 TRBC2 VSTM2L
